# SARS2

Organism: Homo sapiens
Source: miEAA, NPInter mature

microRNAs (2):
- hsa-miR-193b-3p
- hsa-miR-324-3p
